Organism: Rattus norvegicus
Source: Alliance of Genome Resources disease annotations
Further genes annotated only to more specific terms: 362
Evidence codes: IEA electronic annotation; IMP mutant phenotype

Associated genes (15):
- Aga (aspartylglucosaminidase): implicated via orthology, IEA based on AGA (Hsa)
- Clcn7 (Cl-/H+ antiporter 7): implicated via orthology, IEA based on CLCN7 (Hsa), clcn7 (Dre)
- Ctsa (cathepsin A): implicated via orthology, IEA based on CTSA (Hsa)
- Gga1 (golgi associated, gamma adaptin ear containing, ARF binding protein 1): implicated via orthology, IEA based on Gga (Dme)
- Gga2 (golgi associated, gamma adaptin ear containing, ARF binding protein 2): implicated via orthology, IEA based on Gga (Dme)
- Gga3 (golgi associated, gamma adaptin ear containing, ARF binding protein 3): implicated via orthology, IEA based on Gga (Dme)
- Gla (galactosidase, alpha): implicated, IMP PMID:29563343; IMP (Gla<em2Mcwi>) PMID:29563343
- Hexb (hexosaminidase subunit beta): implicated via orthology, IEA based on hexb (Dre)
- Mitf (melanocyte inducing transcription factor): implicated via orthology, IEA based on Mitf (Dme)
- Slc66a1 (solute carrier family 66 member 1): implicated via orthology, IEA based on laat-1 (Cel)
- Tfe3 (transcription factor binding to IGHM enhancer 3): implicated via orthology, IEA based on Mitf (Dme)
- Tfeb (transcription factor EB): implicated via orthology, IEA based on Mitf (Dme)
- Tfec (transcription factor EC): implicated via orthology, IEA based on Mitf (Dme)
- Tmem44 (transmembrane protein 44): implicated via orthology, IEA based on laat-1 (Cel)
- Vps16 (VPS16 core subunit of CORVET and HOPS complexes): implicated via orthology, IEA based on vps16 (Dre)

Disease: lysosomal storage disease
An inherited metabolic disorder that involve an abnormal accumulation of substances inside the lysosome resulting from defects in lysosomal function.
Identifier: DOID:3211
Synonyms: disorder of lysosomal enzyme; inborn lysosomal enzyme disorder; lysosomal enzyme disorder; lysosomal enzyme disorders; lysosomal storage diseases; lysosomal storage metabolism disorder
Parent terms: is a inherited metabolic disorder
Child terms with annotated genes: Danon disease (1); aspartylglucosaminuria (1); pycnodysostosis (2); galactosialidosis (1); Schindler disease (1); cystinosis (3); mucopolysaccharidosis (19); beta-mannosidosis (1); Mannosidase Deficiency Diseases (2); Lysosomal Storage Diseases, Nervous System (43); lipid storage disease (336)
